Relations of Homo sapiens KRAS in curated interaction databases, through Pathway Commons (part 2 of 2)

KRAS interacts with NOX1 (BioGRID) [PMID 30639242]; NPRL2 (BioGRID) [PMID 27684187]; NRAS (IntAct/BioGRID) [PMID 30194290, 30442766, 35271311]; NSDHL (IntAct/BioGRID) [PMID 30194290]; NSF (BioGRID) [PMID 30442766]; NSFL1C (BioGRID) [PMID 34079125]; NUBPL (BioGRID) [PMID 30639242]; NUMB (BioGRID) [PMID 30442766, 30639242, 34079125]; NUMBL (BioGRID) [PMID 30442766, 34079125]; NUP107 (IntAct/BioGRID) [PMID 26496610]; NUP155 (IntAct/BioGRID) [PMID 30194290]; OAS1 (BioGRID) [PMID 30639242]; OCIAD1 (BioGRID) [PMID 34079125]; OCLN (IntAct/BioGRID) [PMID 30194290, 30639242, 34079125]; OCRL (BioGRID) [PMID 34079125]; ODR4 (IntAct/BioGRID) [PMID 30194290]; OLA1 (BioGRID) [PMID 27684187]; OLR1 (BioGRID) [PMID 30639242]; OSBPL10 (BioGRID) [PMID 30639242]; OSBPL11 (BioGRID) [PMID 34079125]; OSBPL3 (BioGRID) [PMID 34079125]; OSBPL6 (BioGRID) [PMID 34079125]; OSBPL8 (IntAct/BioGRID) [PMID 30194290, 34079125]; OSGIN1 (IntAct/BioGRID) [PMID 25640309]; P2RY6 (IntAct/BioGRID) [PMID 30833792].
KRAS interacts with PABPC1 (BioGRID) [PMID 27684187]; PACS1 (BioGRID) [PMID 30639242]; PACSIN2 (BioGRID) [PMID 30639242, 34079125]; PAG1 (IntAct/BioGRID) [PMID 30194290, 34079125]; PAK2 (BioGRID) [PMID 34079125]; PAK4 (IntAct/BioGRID) [PMID 30194290, 30639242, 34079125]; PALD1 (BioGRID) [PMID 34079125]; PALM (BioGRID) [PMID 30639242, 34079125]; PALM2AKAP2 (BioGRID) [PMID 34079125]; PALS1 (BioGRID) [PMID 30639242]; PALS2 (BioGRID) [PMID 34079125]; PANX1 (BioGRID) [PMID 30442766, 30639242, 34079125]; PARD3 (BioGRID) [PMID 30639242, 34079125]; PARVA (BioGRID) [PMID 30639242]; PATJ (BioGRID) [PMID 30639242]; PAWR (BioGRID) [PMID 27684187]; PCDH7 (IntAct/BioGRID) [PMID 30194290, 30639242, 34079125]; PCDH9 (IntAct/BioGRID) [PMID 30194290, 34079125]; PDE4DIP (IntAct/BioGRID) [PMID 21900206]; PDE6D (IntAct/DIP) [PMID 23698361]; PDE8A (BioGRID) [PMID 34079125]; PDLIM4 (BioGRID) [PMID 30442766]; PDXDC1 (IntAct/BioGRID) [PMID 30194290, 30639242]; PDZD8 (BioGRID) [PMID 34079125]; PDZK1 (BioGRID) [PMID 30639242].
KRAS interacts with PEAK1 (IntAct/BioGRID) [PMID 30194290, 30639242, 34079125]; PGGT1B (HPRD) [PMID 15451670]; PGRMC1 (BioGRID) [PMID 34079125]; PGRMC2 (BioGRID) [PMID 34079125]; PHACTR2 (BioGRID) [PMID 34079125]; PHACTR4 (BioGRID) [PMID 30442766, 30639242, 34079125]; PHB1 (BioGRID) [PMID 16041367]; PHB2 (IntAct/BioGRID) [PMID 30194290]; PHF5A (BioGRID) [PMID 27684187]; PHGDH (BioGRID) [PMID 27684187]; PHLDB1 (IntAct/BioGRID) [PMID 30194290, 34079125]; PHLDB2 (IntAct/BioGRID) [PMID 30194290, 34079125]; PHLPP1 (BioGRID) [PMID 34079125]; PI4KA (BioGRID) [PMID 30442766, 30639242, 34079125]; PICALM (BioGRID) [PMID 34079125]; PIGU (IntAct/BioGRID) [PMID 30194290]; PIK3CA (BioGRID) [PMID 10783161, 34079125]; PIK3CB (BioGRID) [PMID 34079125]; PIK3CG (BioGRID/HPRD) [PMID 10542052]; PIK3R1 (IntAct/BioGRID) [PMID 23706742, 34079125]; PIK3R2 (IntAct/BioGRID) [PMID 21988832, 34079125]; PIP4P1 (IntAct/BioGRID) [PMID 30194290]; PIP5K1A (IntAct/BioGRID) [PMID 30194290, 34079125]; PKHD1 (BioGRID) [PMID 30639242, 34079125]; PKN2 (BioGRID) [PMID 34079125].
KRAS interacts with PKP2 (IntAct/BioGRID) [PMID 30194290, 30639242, 34079125]; PKP3 (BioGRID) [PMID 30442766]; PKP4 (IntAct/BioGRID) [PMID 30194290, 30639242, 34079125]; PLCB1 (IntAct/BioGRID) [PMID 30194290, 30639242, 34079125]; PLCB3 (BioGRID) [PMID 30639242]; PLCD1 (BioGRID) [PMID 30442766]; PLCH1 (IntAct/BioGRID) [PMID 30194290, 34079125]; PLCL2 (BioGRID) [PMID 34079125]; PLD1 (BioGRID) [PMID 34079125]; PLD3 (IntAct/BioGRID) [PMID 30194290]; PLEK2 (BioGRID) [PMID 30639242]; PLEKHA1 (BioGRID) [PMID 30639242, 34079125]; PLEKHA2 (BioGRID) [PMID 19786618]; PLEKHA5 (BioGRID) [PMID 30442766, 30639242, 34079125]; PLEKHA6 (BioGRID) [PMID 30639242]; PLEKHA7 (BioGRID) [PMID 30639242, 34079125]; PLEKHO1 (IntAct/BioGRID) [PMID 30194290]; PLIN2 (BioGRID) [PMID 30639242]; PLK1 (IntAct/BioGRID) [PMID 30194290, 34079125]; PLLP (BioGRID) [PMID 30639242]; PLPP3 (BioGRID) [PMID 30639242, 34079125]; PLSCR1 (IntAct/BioGRID) [PMID 30194290]; PLSCR3 (IntAct/BioGRID) [PMID 30194290, 30639242]; PLXNA1 (IntAct/BioGRID) [PMID 30194290, 34079125]; PLXNA2 (BioGRID) [PMID 34079125].
KRAS interacts with PLXNB2 (BioGRID) [PMID 34079125]; PLXNC1 (BioGRID) [PMID 30639242]; PMAIP1 (BioGRID) [PMID 32913203]; PML (IntAct/BioGRID) [PMID 26496610]; PNN (BioGRID) [PMID 27684187]; PODXL (BioGRID) [PMID 30639242, 34079125]; PODXL2 (BioGRID) [PMID 34079125]; POR (IntAct/BioGRID) [PMID 30194290]; PPFIA1 (IntAct/BioGRID) [PMID 30194290, 30639242, 34079125]; PPFIBP1 (IntAct/BioGRID) [PMID 30194290, 30639242, 34079125]; PPFIBP2 (BioGRID) [PMID 30639242]; PPIA (IntAct) [PMID 30194290]; PPIE (BioGRID) [PMID 27684187]; PPIF (IntAct/BioGRID) [PMID 30194290]; PPIH (IntAct) [PMID 30194290]; PPP1R37 (BioGRID) [PMID 30639242]; PPP1R9A (BioGRID) [PMID 30639242, 34079125]; PPP2CB (IntAct/BioGRID) [PMID 24412244]; PPP3CB (BioGRID) [PMID 30639242]; PPP6C (BioGRID) [PMID 27684187]; PREB (IntAct/BioGRID) [PMID 30194290, 30639242]; PRKAR1A (BioGRID) [PMID 30442766]; PRKCI (BioGRID) [PMID 30442766]; PRMT5 (BioGRID) [PMID 30442766]; PROM1 (BioGRID) [PMID 30639242].
KRAS interacts with PRPF19 (BioGRID) [PMID 27684187]; PRR15L (BioGRID) [PMID 30639242]; PRR5 (BioGRID) [PMID 34079125]; PRRT4 (BioGRID) [PMID 34079125]; PRXL2A (IntAct/BioGRID) [PMID 30194290]; PSD3 (BioGRID) [PMID 34079125]; PSEN1 (IntAct/BioGRID) [PMID 30194290, 34079125]; PSMA1 (BioGRID) [PMID 27684187]; PSMA3 (BioGRID) [PMID 25416956]; PSMB1 (BioGRID) [PMID 27684187]; PSMB2 (BioGRID) [PMID 27684187]; PSMB4 (BioGRID) [PMID 27684187]; PSMC1 (BioGRID) [PMID 34079125]; PSMC3 (BioGRID) [PMID 27684187]; PSMD12 (BioGRID) [PMID 27684187, 34079125]; PSMD2 (BioGRID) [PMID 27684187]; PSMD5 (BioGRID) [PMID 30442766]; PTAR1 (IntAct) [PMID 30194290]; PTGR2 (BioGRID) [PMID 26496610]; PTK7 (IntAct/BioGRID) [PMID 30194290, 30639242, 34079125]; PTPN1 (IntAct/BioGRID) [PMID 30194290, 34079125]; PTPN13 (BioGRID) [PMID 34079125]; PTPN14 (BioGRID) [PMID 30639242, 34079125]; PTPRF (BioGRID) [PMID 34079125]; PTPRG (BioGRID) [PMID 34079125].
KRAS interacts with PTPRJ (BioGRID) [PMID 30639242, 34079125]; PTPRM (BioGRID) [PMID 30639242]; PTRH2 (IntAct/BioGRID) [PMID 30194290]; PTTG1IP (BioGRID) [PMID 30639242]; QDPR (IntAct/BioGRID) [PMID 25640309]; RAB10 (IntAct) [PMID 30194290]; RAB11A (BioGRID) [PMID 34079125]; RAB11B (IntAct/BioGRID) [PMID 30194290]; RAB11FIP1 (BioGRID) [PMID 30639242, 34079125]; RAB11FIP5 (BioGRID) [PMID 34079125]; RAB13 (IntAct/BioGRID) [PMID 30194290, 30639242]; RAB14 (IntAct/BioGRID) [PMID 30194290]; RAB1A (IntAct/BioGRID) [PMID 30194290, 34079125]; RAB21 (IntAct/BioGRID) [PMID 30194290]; RAB23 (IntAct/BioGRID) [PMID 30194290, 30639242, 34079125]; RAB27A (BioGRID) [PMID 30442766]; RAB6A (IntAct/BioGRID) [PMID 30194290, 30639242]; RAB7A (BioGRID) [PMID 34079125]; RABL3 (IntAct/BioGRID) [PMID 30194290, 30639242]; RAC1 (BioGRID) [PMID 27684187]; RAC2 (BioGRID) [PMID 31871319]; RACK1 (BioGRID) [PMID 27684187]; RAF1 (IntAct/DIP/BioGRID/HPRD) [PMID 8307946, 9446616, 9564038, 10783161, 10882715, 10958680 and 16 more]; RAI14 (BioGRID) [PMID 34079125]; RALA (IntAct/BioGRID) [PMID 30194290, 30639242].
KRAS interacts with RALBP1 (BioGRID) [PMID 34079125]; RALGAPA1 (BioGRID) [PMID 34079125]; RALGAPA2 (BioGRID) [PMID 30639242]; RALGDS (BioGRID/HPRD) [PMID 7809086, 10783161, 21988832]; RALGPS2 (IntAct/BioGRID) [PMID 30194290]; RAP1A (BioGRID) [PMID 34079125]; RAP1BL (IntAct) [PMID 30194290]; RAP1GDS1 (BioGRID/HPRD) [PMID 11948427, 20709748, 33961781]; RAP2C (IntAct/BioGRID) [PMID 30194290]; RAPGEF6 (IntAct/BioGRID) [PMID 30194290, 30442766, 34079125]; RAPH1 (BioGRID) [PMID 34079125]; RASA1 (BioGRID) [PMID 34407391]; RASAL2 (BioGRID) [PMID 30639242, 34079125]; RASGRF2 (BioGRID) [PMID 11238945]; RASGRP2 (HPRD) [PMID 10918068]; RASSF2 (IntAct/BioGRID/HPRD) [PMID 12732644]; RASSF5 (BioGRID/HPRD) [PMID 11857081]; RBM39 (BioGRID) [PMID 27684187]; RBM8A (BioGRID) [PMID 27684187]; RBPMS (BioGRID) [PMID 25416956]; RELL1 (IntAct/BioGRID) [PMID 30194290, 30639242, 34079125]; RER1 (IntAct/BioGRID) [PMID 30194290]; RFT1 (IntAct/BioGRID) [PMID 30194290]; RFTN1 (BioGRID) [PMID 34079125]; RGL2 (BioGRID) [PMID 21988832].
KRAS interacts with RHBDD2 (IntAct/BioGRID) [PMID 30194290]; RHBDF2 (BioGRID) [PMID 34079125]; RHOA (IntAct/BioGRID) [PMID 27229929, 30194290, 31871319]; RHOD (BioGRID) [PMID 33961781]; RHPN2 (BioGRID) [PMID 30639242]; RICTOR (BioGRID) [PMID 30442766, 30639242, 34079125]; RIN1 (IntAct/BioGRID) [PMID 28514442, 33961781]; RNF141 (BioGRID) [PMID 34345014]; RNF185 (IntAct/BioGRID) [PMID 30194290]; RNPS1 (BioGRID) [PMID 27684187]; ROBO1 (IntAct/BioGRID) [PMID 30194290, 34079125]; ROBO2 (BioGRID) [PMID 34079125]; ROCK1 (BioGRID) [PMID 30442766, 34079125]; ROCK2 (BioGRID) [PMID 30442766, 30639242, 34079125]; ROR1 (IntAct/BioGRID) [PMID 30194290, 30639242]; ROR2 (BioGRID) [PMID 30442766, 34079125]; RP2 (IntAct/BioGRID) [PMID 30194290, 30639242, 34079125]; RPGR (BioGRID) [PMID 34079125]; RPL10 (BioGRID) [PMID 27684187]; RPL12 (BioGRID) [PMID 27684187]; RPL15 (BioGRID) [PMID 27684187]; RPL17 (BioGRID) [PMID 27684187]; RPL18 (BioGRID) [PMID 27684187]; RPL18A (BioGRID) [PMID 27684187]; RPL21 (BioGRID) [PMID 27684187].
KRAS interacts with RPL23A (BioGRID) [PMID 27684187]; RPL26 (BioGRID) [PMID 27684187]; RPL27A (BioGRID) [PMID 27684187]; RPL3 (BioGRID) [PMID 27684187]; RPL30 (BioGRID) [PMID 27684187]; RPL31 (BioGRID) [PMID 27684187]; RPL32 (BioGRID) [PMID 27684187]; RPL35A (BioGRID) [PMID 27684187]; RPL4 (BioGRID) [PMID 27684187]; RPL5 (BioGRID) [PMID 27684187]; RPL6 (BioGRID) [PMID 27684187]; RPL7 (BioGRID) [PMID 27684187]; RPL8 (BioGRID) [PMID 27684187]; RPN1 (BioGRID) [PMID 34079125]; RPS14 (BioGRID) [PMID 27684187]; RPS20 (BioGRID) [PMID 27684187]; RPS25 (BioGRID) [PMID 27684187]; RPS27A (IntAct/BioGRID) [PMID 30194290, 34079125]; RPS28 (BioGRID) [PMID 27684187]; RPS29 (IntAct/BioGRID) [PMID 26496610]; RPS4X (BioGRID) [PMID 27684187]; RPS6KA1 (BioGRID) [PMID 30442766, 34079125]; RPS6KA3 (BioGRID) [PMID 34079125]; RPS9 (BioGRID) [PMID 27684187]; RRAGC (IntAct/BioGRID) [PMID 30194290].
KRAS interacts with RRAGD (BioGRID) [PMID 34079125]; RRAS2 (IntAct/BioGRID) [PMID 15451670, 27684187]; RTCB (BioGRID) [PMID 27684187]; RUFY2 (BioGRID) [PMID 30639242]; RYBP (IntAct) [PMID 34316702]; S100A7 (BioGRID) [PMID 30639242]; S100A8 (BioGRID) [PMID 30639242]; S100P (BioGRID) [PMID 27684187]; SAMSN1 (BioGRID) [PMID 30442766]; SAR1A (IntAct/BioGRID) [PMID 30194290]; SBF1 (BioGRID) [PMID 30442766, 34079125]; SC5D (IntAct/BioGRID) [PMID 30194290]; SCAMP1 (IntAct/BioGRID) [PMID 30194290, 30639242, 34079125]; SCAMP3 (IntAct/BioGRID) [PMID 30194290]; SCARB1 (IntAct/BioGRID) [PMID 30194290, 30639242, 34079125]; SCD (IntAct/BioGRID) [PMID 30194290]; SCRIB (BioGRID) [PMID 30442766, 34079125]; SDK1 (BioGRID) [PMID 34079125]; SDK2 (BioGRID) [PMID 34079125]; SEC13 (BioGRID) [PMID 27684187]; SEC22B (IntAct/BioGRID) [PMID 30194290, 34079125]; SEC61A1 (BioGRID) [PMID 27684187]; SEC61B (IntAct/BioGRID) [PMID 30194290]; SELENOS (IntAct/BioGRID) [PMID 30194290]; SEMA4C (IntAct/BioGRID) [PMID 30194290, 30442766, 34079125].
KRAS interacts with SEMA4D (IntAct/BioGRID) [PMID 30194290, 34079125]; SEMA6A (BioGRID) [PMID 34079125]; SEMA6D (BioGRID) [PMID 34079125]; SENP1 (IntAct/BioGRID) [PMID 30194290]; SEPTIN11 (BioGRID) [PMID 30442766]; SEPTIN5 (BioGRID) [PMID 30442766]; SEPTIN6 (BioGRID) [PMID 30442766, 34079125]; SEPTIN7 (BioGRID) [PMID 30442766, 34079125]; SEPTIN8 (BioGRID) [PMID 30442766]; SEPTIN9 (BioGRID) [PMID 30442766, 34079125]; SERPINB5 (IntAct/BioGRID) [PMID 25640309]; SERPINH1 (BioGRID) [PMID 34079125]; SF3B2 (BioGRID) [PMID 27684187]; SFN (BioGRID) [PMID 27684187]; SFT2D1 (IntAct/BioGRID) [PMID 30194290]; SFT2D2 (BioGRID) [PMID 30639242]; SH2D4A (BioGRID) [PMID 30639242]; SH3BP4 (BioGRID) [PMID 34079125]; SHB (BioGRID) [PMID 30639242, 34079125]; SHISA2 (IntAct/BioGRID) [PMID 30194290, 34079125]; SHOC2 (BioGRID/HPRD) [PMID 9674433, 10783161, 34079125]; SIGIRR (BioGRID) [PMID 30639242]; SIPA1L1 (BioGRID) [PMID 34079125]; SIPA1L2 (BioGRID) [PMID 34079125]; SIRPA (IntAct/BioGRID) [PMID 30194290, 30639242, 34079125].
KRAS interacts with SLC12A2 (IntAct/BioGRID) [PMID 30194290, 30442766, 30639242, 34079125]; SLC12A4 (BioGRID) [PMID 30442766, 30639242, 34079125]; SLC12A6 (BioGRID) [PMID 34079125]; SLC12A7 (BioGRID) [PMID 30442766, 30639242, 34079125]; SLC15A1 (BioGRID) [PMID 30639242]; SLC16A1 (IntAct/BioGRID) [PMID 30194290, 30442766, 30639242, 34079125]; SLC19A1 (IntAct/BioGRID) [PMID 30194290, 30639242, 34079125]; SLC1A3 (IntAct/BioGRID) [PMID 30194290, 30639242, 34079125]; SLC1A4 (BioGRID) [PMID 34079125]; SLC1A5 (IntAct/BioGRID) [PMID 30194290, 30442766, 30639242, 34079125]; SLC20A1 (IntAct/BioGRID) [PMID 30194290, 34079125]; SLC20A2 (BioGRID) [PMID 30639242, 34079125]; SLC22A5 (BioGRID) [PMID 34079125]; SLC23A2 (IntAct/BioGRID) [PMID 30194290]; SLC26A2 (BioGRID) [PMID 30639242, 34079125]; SLC26A6 (BioGRID) [PMID 30639242, 34079125]; SLC29A1 (IntAct/BioGRID) [PMID 30194290, 30639242, 34079125]; SLC29A2 (BioGRID) [PMID 30639242]; SLC2A1 (BioGRID) [PMID 34079125]; SLC2A3 (BioGRID) [PMID 30442766, 30639242]; SLC30A1 (IntAct/BioGRID) [PMID 30194290, 30442766, 30639242, 34079125]; SLC30A4 (BioGRID) [PMID 34079125]; SLC30A6 (IntAct/BioGRID) [PMID 30194290]; SLC30A7 (IntAct/BioGRID) [PMID 30194290]; SLC33A1 (IntAct/BioGRID) [PMID 30194290].
KRAS interacts with SLC35A2 (IntAct/BioGRID) [PMID 30194290]; SLC38A1 (IntAct/BioGRID) [PMID 30194290, 30639242, 34079125]; SLC38A2 (IntAct/BioGRID) [PMID 30194290, 34079125]; SLC39A10 (IntAct/BioGRID) [PMID 30194290, 30442766, 30639242, 34079125]; SLC39A14 (IntAct/BioGRID) [PMID 30194290, 30639242, 34079125]; SLC39A6 (IntAct/BioGRID) [PMID 30194290, 34079125]; SLC3A2 (IntAct/BioGRID) [PMID 30194290, 30442766, 34079125]; SLC43A1 (BioGRID) [PMID 30639242]; SLC4A2 (IntAct/BioGRID) [PMID 30194290, 34079125]; SLC4A4 (BioGRID) [PMID 34079125]; SLC4A7 (IntAct/BioGRID) [PMID 30194290, 30442766, 30639242, 34079125]; SLC4A8 (BioGRID) [PMID 30639242]; SLC5A3 (IntAct/BioGRID) [PMID 30194290, 34079125]; SLC6A15 (IntAct/BioGRID) [PMID 30194290, 34079125]; SLC6A6 (IntAct/BioGRID) [PMID 30194290, 30639242, 34079125]; SLC6A8 (IntAct/BioGRID) [PMID 30194290, 34079125]; SLC6A9 (IntAct/BioGRID) [PMID 30194290, 34079125]; SLC7A1 (IntAct/BioGRID) [PMID 30194290, 34079125]; SLC7A11 (IntAct/BioGRID) [PMID 30194290, 34079125]; SLC7A2 (IntAct/BioGRID) [PMID 30194290, 30639242, 34079125]; SLC7A5 (IntAct/BioGRID) [PMID 30194290, 34079125]; SLC7A6 (BioGRID) [PMID 34079125]; SLC9A1 (IntAct/BioGRID) [PMID 30194290, 30639242, 34079125]; SLCO2B1 (BioGRID) [PMID 30639242]; SLCO3A1 (BioGRID) [PMID 34079125].
KRAS interacts with SLCO4A1 (BioGRID) [PMID 34079125]; SLITRK5 (IntAct/BioGRID) [PMID 30194290]; SMPD4 (BioGRID) [PMID 30639242]; SNAP23 (IntAct/BioGRID) [PMID 30194290, 30639242, 34079125]; SNAP25 (BioGRID) [PMID 34079125]; SNAP29 (BioGRID) [PMID 34079125]; SNAP47 (IntAct/BioGRID) [PMID 30194290, 34079125]; SNRPF (BioGRID) [PMID 27684187]; SNTB1 (BioGRID) [PMID 30639242]; SNX3 (IntAct/BioGRID) [PMID 30194290, 30639242]; SNX5 (BioGRID) [PMID 30442766]; SNX6 (BioGRID) [PMID 30442766]; SNX9 (BioGRID) [PMID 34079125]; SOAT1 (IntAct/BioGRID) [PMID 30194290]; SORBS3 (IntAct/BioGRID) [PMID 26496610]; SOS1 (BioGRID) [PMID 34407391]; SOS2 (IntAct) [PMID 29290818]; SOST (IntAct/BioGRID) [PMID 22206666]; SOWAHC (BioGRID) [PMID 34079125]; SOX4 (BioGRID) [PMID 28205554]; SPAG1 (BioGRID) [PMID 30639242, 34079125]; SPCS1 (IntAct/BioGRID) [PMID 30194290]; SPCS2 (IntAct/BioGRID) [PMID 30194290]; SPECC1 (IntAct/BioGRID) [PMID 30194290, 30639242, 34079125]; SPG21 (IntAct/BioGRID) [PMID 30194290].
KRAS interacts with SPRED2 (BioGRID) [PMID 30639242, 34079125]; SPRY2 (BioGRID) [PMID 34079125]; SPRY4 (IntAct/BioGRID) [PMID 30194290, 30442766, 34079125]; SPSB1 (BioGRID) [PMID 29534718]; SPTA1 (BioGRID) [PMID 30442766]; SPTAN1 (BioGRID) [PMID 30442766, 34079125]; SPTBN1 (BioGRID) [PMID 27684187, 30442766, 34079125]; SPTBN2 (IntAct/BioGRID) [PMID 30194290, 30639242, 34079125]; SQSTM1 (BioGRID) [PMID 27684187]; SRC (IntAct/BioGRID) [PMID 30194290, 30639242, 34079125]; SRGAP2 (BioGRID) [PMID 34079125]; SRP68 (BioGRID) [PMID 27684187]; SRPK1 (BioGRID) [PMID 27684187]; SRPK2 (BioGRID) [PMID 27684187]; SRPRA (IntAct/BioGRID) [PMID 30194290, 34079125]; SRPRB (IntAct/BioGRID) [PMID 30194290]; SRRM1 (BioGRID) [PMID 27684187]; SRRM2 (BioGRID) [PMID 27684187]; SRSF1 (BioGRID) [PMID 27684187]; SSR1 (IntAct/BioGRID) [PMID 30194290]; ST14 (BioGRID) [PMID 30639242]; STEAP3 (IntAct/BioGRID) [PMID 30194290, 30442766, 34079125]; STIM1 (IntAct/BioGRID) [PMID 30194290, 34079125]; STIM2 (BioGRID) [PMID 30639242, 34079125]; STK10 (BioGRID) [PMID 30639242, 34079125].
KRAS interacts with STOM (IntAct/BioGRID) [PMID 30194290, 30639242]; STON1 (BioGRID) [PMID 34079125]; STON2 (BioGRID) [PMID 30639242, 34079125]; STT3B (IntAct/BioGRID) [PMID 30194290, 30639242]; STX10 (IntAct/BioGRID) [PMID 30194290, 30639242]; STX12 (IntAct/BioGRID) [PMID 30194290, 30639242, 34079125]; STX17 (IntAct/BioGRID) [PMID 24412244]; STX18 (IntAct/BioGRID) [PMID 30194290]; STX3 (IntAct/BioGRID) [PMID 30194290, 30442766, 30639242, 34079125]; STX4 (BioGRID) [PMID 34079125]; STX5 (BioGRID) [PMID 34079125]; STX6 (IntAct/BioGRID) [PMID 30194290]; STX7 (IntAct/BioGRID) [PMID 30194290, 34079125]; STX8 (IntAct/BioGRID) [PMID 30194290]; STXBP3 (IntAct/BioGRID) [PMID 30194290, 34079125]; STXBP6 (IntAct/BioGRID) [PMID 30194290, 30639242]; SURF4 (IntAct) [PMID 30194290]; SUSD5 (IntAct/BioGRID) [PMID 30194290]; SYAP1 (IntAct/BioGRID) [PMID 30194290, 34079125]; SYNCRIP (BioGRID) [PMID 27684187]; SYNJ1 (BioGRID) [PMID 34079125]; SYT7 (BioGRID) [PMID 30639242]; SYTL4 (IntAct/BioGRID) [PMID 30194290, 30442766]; TACC1 (IntAct/BioGRID) [PMID 30194290, 34079125]; TAF7 (IntAct) [PMID 30194290].
KRAS interacts with TANC1 (BioGRID) [PMID 30639242, 34079125]; TAOK2 (BioGRID) [PMID 34079125]; TAOK3 (BioGRID) [PMID 30442766, 34079125]; TBC1D10A (IntAct/BioGRID) [PMID 30194290, 34079125]; TBC1D10B (BioGRID) [PMID 34079125]; TBC1D5 (BioGRID) [PMID 30639242]; TBC1D9 (BioGRID) [PMID 34079125]; TBL2 (IntAct/BioGRID) [PMID 30194290]; TC2N (BioGRID) [PMID 34079125]; TCP1 (IntAct) [PMID 30194290]; TECR (BioGRID) [PMID 34079125]; TEDC1 (IntAct/BioGRID) [PMID 26496610]; TENM3 (BioGRID) [PMID 34079125]; TFIP11 (BioGRID) [PMID 27684187]; TFRC (IntAct/BioGRID) [PMID 30194290, 30442766, 34079125]; TGM1 (BioGRID) [PMID 30639242]; THOC6 (BioGRID) [PMID 27684187]; THRAP3 (BioGRID) [PMID 27684187]; THRSP (IntAct/BioGRID) [PMID 25640309]; TIAM1 (IntAct/BioGRID) [PMID 30194290, 34079125]; TJP1 (BioGRID) [PMID 34079125]; TJP2 (BioGRID) [PMID 34079125]; TMCO1 (IntAct/BioGRID) [PMID 30194290]; TMED8 (IntAct/BioGRID) [PMID 30194290]; TMEM109 (IntAct/BioGRID) [PMID 30194290].
KRAS interacts with TMEM115 (IntAct/BioGRID) [PMID 30194290]; TMEM161A (IntAct/BioGRID) [PMID 30194290]; TMEM165 (IntAct/BioGRID) [PMID 30194290]; TMEM199 (IntAct/BioGRID) [PMID 30194290, 30639242, 34079125]; TMEM209 (IntAct/BioGRID) [PMID 30194290]; TMEM214 (IntAct/BioGRID) [PMID 30194290]; TMEM222 (BioGRID) [PMID 34079125]; TMEM230 (IntAct/BioGRID) [PMID 30194290]; TMEM237 (IntAct/BioGRID) [PMID 30194290, 30639242, 34079125]; TMEM51 (IntAct/BioGRID) [PMID 30194290, 30639242, 34079125]; TMEM87A (IntAct/BioGRID) [PMID 30194290, 34079125]; TMEM9 (IntAct/BioGRID) [PMID 30194290]; TMEM94 (BioGRID) [PMID 30639242]; TMEM97 (BioGRID) [PMID 30639242]; TMOD3 (BioGRID) [PMID 27684187]; TMPO (IntAct/BioGRID) [PMID 30194290]; TMX1 (IntAct/BioGRID) [PMID 30194290]; TMX4 (IntAct/BioGRID) [PMID 30194290]; TNFRSF10B (BioGRID) [PMID 34079125]; TNFSF13 (IntAct/BioGRID) [PMID 25640309]; TNIK (BioGRID) [PMID 30442766, 34079125]; TNKS1BP1 (BioGRID) [PMID 34079125]; TNS3 (BioGRID) [PMID 30639242]; TOMM22 (IntAct/BioGRID) [PMID 30194290]; TOR1AIP1 (IntAct/BioGRID) [PMID 30194290, 34079125].
KRAS interacts with TOR1AIP2 (IntAct/BioGRID) [PMID 30194290]; TP53I11 (IntAct/BioGRID) [PMID 30194290]; TPD52L2 (IntAct/BioGRID) [PMID 30194290, 30442766, 34079125]; TRAF6 (BioGRID) [PMID 24026882]; TRAF7 (BioGRID) [PMID 34215617]; TRAPPC4 (BioGRID) [PMID 35271311]; TRAPPC8 (BioGRID) [PMID 35271311]; TRIM13 (BioGRID) [PMID 34079125]; TRIM28 (BioGRID) [PMID 27684187]; TRIM67 (BioGRID) [PMID 36215168]; TRIO (BioGRID) [PMID 34079125]; TRIP12 (BioGRID) [PMID 27684187]; TRPM4 (BioGRID) [PMID 30639242, 34079125]; TRPM7 (BioGRID) [PMID 30639242]; TRPV2 (BioGRID) [PMID 30442766]; TSC1 (BioGRID) [PMID 30639242]; TTC31 (IntAct/BioGRID) [PMID 26496610]; TTK (BioGRID) [PMID 34079125]; TTN (BioGRID) [PMID 30639242]; TUB (IntAct/BioGRID) [PMID 30194290]; TUBB3 (BioGRID) [PMID 30442766]; TUBG1 (BioGRID) [PMID 34079125]; TULP3 (IntAct/BioGRID) [PMID 30194290, 30639242, 34079125]; TXLNG (BioGRID) [PMID 30639242]; TXNL4A (IntAct/BioGRID) [PMID 26496610].
KRAS interacts with TYMS (IntAct/BioGRID) [PMID 30194290]; U2AF2 (BioGRID) [PMID 27684187]; UACA (IntAct/BioGRID) [PMID 30194290, 30639242, 34079125]; UBA52 (BioGRID) [PMID 34079125]; UBB (BioGRID) [PMID 34079125]; UBC (BioGRID) [PMID 34079125]; UBE2J1 (IntAct/BioGRID) [PMID 30194290]; UBE2N (BioGRID) [PMID 27684187]; UBIAD1 (IntAct/BioGRID) [PMID 30194290, 30639242, 34079125]; UBXN4 (IntAct/BioGRID) [PMID 30194290, 34079125]; UBXN6 (BioGRID) [PMID 34079125]; UBXN8 (IntAct/BioGRID) [PMID 30194290]; UNC5B (IntAct/BioGRID) [PMID 30194290, 34079125]; UNC5C (BioGRID) [PMID 34079125]; UNK (BioGRID) [PMID 25737280]; UPF3B (BioGRID) [PMID 34079125]; UQCRC1 (IntAct/BioGRID) [PMID 25640309]; USE1 (IntAct/BioGRID) [PMID 30194290]; USP11 (BioGRID) [PMID 34079125]; USP31 (BioGRID) [PMID 34079125]; USP32 (BioGRID) [PMID 30639242]; USP33 (IntAct/BioGRID) [PMID 30194290]; USP6NL (IntAct/BioGRID) [PMID 30194290, 30639242, 34079125]; UTRN (BioGRID) [PMID 34079125]; VAMP2 (IntAct/BioGRID) [PMID 30194290, 34079125].
KRAS interacts with VAMP3 (IntAct/BioGRID) [PMID 30194290, 30442766, 34079125]; VAMP4 (IntAct/BioGRID) [PMID 30194290, 34079125]; VAMP7 (IntAct/BioGRID) [PMID 30194290, 34079125]; VAMP8 (BioGRID) [PMID 30442766]; VANGL1 (IntAct/BioGRID) [PMID 30194290, 30639242, 34079125]; VANGL2 (IntAct/BioGRID) [PMID 30194290, 34079125]; VAPA (IntAct/BioGRID) [PMID 30194290, 34079125]; VAPB (IntAct/BioGRID) [PMID 30194290, 34079125]; VAT1 (IntAct/BioGRID) [PMID 30194290]; VEZT (IntAct/BioGRID) [PMID 30194290, 34079125]; VKORC1L1 (IntAct/BioGRID) [PMID 30194290]; VPS13A (BioGRID) [PMID 34079125]; VPS13C (BioGRID) [PMID 34079125]; VPS45 (IntAct/BioGRID) [PMID 30194290, 34079125]; VPS51 (BioGRID) [PMID 34079125]; VRK2 (IntAct/BioGRID) [PMID 30194290, 34079125]; VTI1B (IntAct/BioGRID) [PMID 30194290]; WASF2 (BioGRID) [PMID 30639242, 34079125]; WDR20 (IntAct/BioGRID) [PMID 30194290, 30639242, 34079125]; WDR41 (BioGRID) [PMID 34079125]; WDR44 (BioGRID) [PMID 30442766, 34079125]; WDR6 (IntAct/BioGRID) [PMID 30194290, 34079125]; WDR76 (BioGRID) [PMID 30655611]; WDR77 (BioGRID) [PMID 30442766]; WLS (IntAct/BioGRID) [PMID 30194290, 34079125].
KRAS interacts with XPR1 (IntAct/BioGRID) [PMID 30194290, 34079125]; XRCC5 (BioGRID) [PMID 27684187]; XRCC6 (BioGRID) [PMID 27684187]; YAP1 (BioGRID) [PMID 27684187]; YBX1 (BioGRID) [PMID 27684187]; YES1 (IntAct/BioGRID) [PMID 27684187, 30194290, 30639242, 34079125]; YKT6 (IntAct/BioGRID) [PMID 30194290, 30442766, 34079125]; YWHAB (BioGRID) [PMID 34079125, 35271311]; YWHAE (BioGRID) [PMID 27684187, 34079125, 35271311]; YWHAG (BioGRID) [PMID 35271311]; YWHAH (BioGRID) [PMID 35271311]; YWHAQ (BioGRID) [PMID 35271311]; YWHAZ (BioGRID) [PMID 27684187, 34079125, 35271311]; ZC3HAV1 (BioGRID) [PMID 34079125]; ZDHHC17 (IntAct/BioGRID) [PMID 24705354]; ZDHHC18 (IntAct/BioGRID) [PMID 30194290]; ZDHHC20 (IntAct/BioGRID) [PMID 30194290, 30639242, 34079125]; ZDHHC5 (IntAct/BioGRID) [PMID 30194290, 30639242, 34079125]; ZDHHC8 (IntAct/BioGRID) [PMID 30194290, 34079125]; ZFPL1 (IntAct/BioGRID) [PMID 30194290]; ZFYVE16 (BioGRID) [PMID 34079125]; ZFYVE9 (BioGRID) [PMID 34079125]; ZMYND8 (IntAct/BioGRID) [PMID 26496610]; ZNF189 (IntAct/BioGRID) [PMID 24412244]; ZRANB1 (BioGRID) [PMID 35944360].
KRAS is in a complex with HSP90AB1 (CORUM) [PMID 24962213]; MAPK12 (CORUM) [PMID 24962213].